Organism: Danio rerio
Source: FishEnrichr library GO Cellular Component 2018
Set type: genes annotated to a Gene Ontology cellular component

Genes (21):
- zgc:171971 (zgc:171971)
- polr2ea (RNA polymerase II, I and III subunit E, a)
- polr3f (polymerase (RNA) III (DNA directed) polypeptide F)
- polr2l (RNA polymerase II, I and III subunit L)
- crcp (CGRP receptor component)
- polr2f (RNA polymerase II, I and III subunit F)
- polr3gla (RNA polymerase III subunit GL a)
- polr3h (polymerase (RNA) III (DNA directed) polypeptide H)
- polr3d (polymerase (RNA) III (DNA directed) polypeptide D)
- polr3b (polymerase (RNA) III (DNA directed) polypeptide B)
- polr3glb (RNA polymerase III subunit GL b)
- polr3a (polymerase (RNA) III (DNA directed) polypeptide A)
- polr3k (polymerase (RNA) III (DNA directed) polypeptide K)
- polr2k (RNA polymerase II, I and III subunit K)
- polr2eb (RNA polymerase II, I and III subunit E, b)
- polr1d (RNA polymerase I and III subunit D)
- polr3g (polymerase (RNA) III (DNA directed) polypeptide G)
- polr3e (polymerase (RNA) III (DNA directed) polypeptide E)
- polr1c (RNA polymerase I and III subunit C)
- polr2h (RNA polymerase II, I and III subunit H)
- polr3c (polymerase (RNA) III (DNA directed) polypeptide C)

Gene set: DNA-directed RNA polymerase III complex (GO:0005666)
